Disease: Malignant neoplasm of salivary gland
Species: Homo sapiens
Database: DisGeNET, all sources
UMLS: C0220636
Class: Neoplastic Process

Score 0.3 or more (45):
- JAG1 (jagged canonical Notch ligand 1)
- AQP1 (aquaporin 1 (Colton blood group))
- CCND1 (cyclin D1)
- CDH1 (cadherin 1)
- VCAN (versican)
- DAPK1 (death associated protein kinase 1)
- MARK2 (microtubule affinity regulating kinase 2)
- EN1 (engrailed homeobox 1)
- FANCA (FA complementation group A)
- FAT1 (FAT atypical cadherin 1)
- GAS2 (growth arrest specific 2)
- GAS6 (growth arrest specific 6)
- GUCY1A1 (guanylate cyclase 1 soluble subunit alpha 1)
- IGFBP2 (insulin like growth factor binding protein 2)
- ITGB4 (integrin subunit beta 4)
- KRT5 (keratin 5)
- KRT15 (keratin 15)
- MARCKS (myristoylated alanine rich protein kinase C substrate)
- PDZK1 (PDZ domain containing 1)
- SERPINF1 (serpin family F member 1)
- PRKD1 (protein kinase D1)
- PYGB (glycogen phosphorylase B)
- ST3GAL4 (ST3 beta-galactoside alpha-2,3-sialyltransferase 4)
- SON (SON DNA and RNA binding protein)
- SOX4 (SRY-box transcription factor 4)
- SOX11 (SRY-box transcription factor 11)
- TOP2A (DNA topoisomerase II alpha)
- HOMER3 (homer scaffold protein 3)
- ESPL1 (extra spindle pole bodies like 1, separase)
- MLC1 (modulator of VRAC current 1)
- RBFOX2 (RNA binding fox-1 homolog 2)
- ZIM2 (zinc finger imprinted 2)
- PCSK1N (proprotein convertase subtilisin/kexin type 1 inhibitor)
- IRX4 (iroquois homeobox 4)
- ISYNA1 (inositol-3-phosphate synthase 1)
- DTL (denticleless E3 ubiquitin protein ligase adapter)
- GINS2 (GINS complex subunit 2)
- BCL11A (BCL11 transcription factor A)
- STAG3L1 (STAG3 cohesin complex component like 1 (pseudogene))
- MIER2 (MIER family member 2)
- SLC24A3 (solute carrier family 24 member 3)
- EFHD1 (EF-hand domain family member D1)
- WNT5B (Wnt family member 5B)
- NETO2 (neuropilin and tolloid like 2)
- ASPM (assembly factor for spindle microtubules)

Score below 0.1, mostly text-mined (46):
EGFR, TSC22D1, ERBB2, AR, IFI27, MMP9, PSMD9, MFN2, ZNRD2, DCTN6, TMED7, TICAM2, TMED7-TICAM2, H3P23, ACACB, BCL2A1, CDKN1A, CDKN3, ESR2, ETV6, FGFR1, FGFR3, FHIT, HGF, LGALS3,
MDM2, MDM4, MET, MMP2, NFKB1, NTRK3, PIP, PPARG, MAPK3, CXCL12, STAT5A, STAT5B, TP53, VEGFA, CXCR4, HRK, MSLN, CRTC1, CD274, MAML2, MSANTD3
